Organism: Homo sapiens
Source: Gene Ontology annotations
Aspect: biological process
Evidence codes: IBA biological aspect of ancestor; IDA direct assay; IEA electronic annotation; IMP mutant phenotype; ISS sequence or structural similarity; NAS non-traceable author statement; TAS traceable author statement

Genes annotated directly (6):
- HMGCLL1 (3-hydroxy-3-methylglutaryl-CoA lyase like 1): involved in, IBA
- MCCC1 (methylcrotonyl-CoA carboxylase subunit 1): involved in, NAS PMID:11170888; IEA; ISS PMID:11170888
- AUH (AU RNA binding methylglutaconyl-CoA hydratase): involved in, IMP PMID:16640564; IEA
- HMGCL (3-hydroxy-3-methylglutaryl-CoA lyase): involved in, TAS PMID:8027038; NAS PMID:9200711; IBA; IEA
- IVD (isovaleryl-CoA dehydrogenase): involved in, IDA PMID:7640268; ISS; IBA; IEA
- MCCC2 (methylcrotonyl-CoA carboxylase subunit 2): involved in, TAS PMID:11170888; IMP PMID:9544913; IBA; IEA

Genes annotated directly: involved in, IEA (5):
- BCAT1 (branched chain amino acid transaminase 1)
- BCAT2 (branched chain amino acid transaminase 2)
- BCKDHB (branched chain keto acid dehydrogenase E1 subunit beta)
- BCKDK (branched chain keto acid dehydrogenase kinase)
- DBT (dihydrolipoamide branched chain transacylase E2)

GO term: L-leucine catabolic process
The chemical reactions and pathways resulting in the breakdown of L-leucine.
Identifier: GO:0006552
Synonyms: L-leucine breakdown; L-leucine catabolism; L-leucine degradation
Parent terms: is a L-leucine metabolic process; is a branched-chain amino acid catabolic process; is a proteinogenic amino acid catabolic process
